stinger
Homo sapiens, Harmonizome dataset TISSUES Text-mining Tissue Protein Expression Evidence Scores

A sharp organ (as of a bee, scorpion, or stingray) that is usually connected with a poison gland or otherwise adapted to wound by piercing and injecting a poison. (BRENDA Tissue and Enzyme Source Ontology, BTO_0002067)

Set type: tissue
Association: protein-tissue associations from automated text-mining of biomedical literature
Measurement: association by text-mining

Genes (9):
- WRNIP1 (WRN helicase interacting protein 1)
- LGALS4 (galectin 4)
- CALCA (calcitonin related polypeptide alpha)
- DPP4 (dipeptidyl peptidase 4)
- TAC1 (tachykinin precursor 1)
- PLA2G1B (phospholipase A2 group IB)
- F8 (coagulation factor VIII)
- NOTCH1 (notch receptor 1)
- F2 (coagulation factor II, thrombin)
